PMC6051466 F2
Homo sapiens, Enrichr library PFOCR Pathways 2023

Study: PMC6051466
Set type: genes read from a pathway figure of a published paper
Resource: https://pfocr.wikipathways.org/

Genes (22):
OAS1A, IFNB1, DHX58, IRF7, IFIT2, IFIT1BL2, OASL, IFIT1BL1, OAS2, IFIT1, IFI44, IFIH1, OAS3, EIF2AK2, OAS1, MX1, CCL5, IFIT5, RIGI, ISG15, OAS1G, TLR7
